# WAY-181187

Organism: Homo sapiens
Source: Probes & Drugs

Targets (32):
- S1PR1 (sphingosine-1-phosphate receptor 1): cellular pActivity 5.4
- C5AR1 (complement C5a receptor 1): cellular pActivity 5.27
- CHRM2 (cholinergic receptor muscarinic 2): cellular pActivity 5.37
- GPR65 (G protein-coupled receptor 65): cellular pActivity 5.53
- CYP3A4 (cytochrome P450 family 3 subfamily A member 4): biochemical pActivity 4.48
- APLNR (apelin receptor): cellular pActivity 5.41
- GPR119 (G protein-coupled receptor 119): cellular pActivity 5.29
- SLC6A2 (solute carrier family 6 member 2): biochemical pActivity 5.9
- HRH3 (histamine receptor H3): biochemical pActivity 5.7
- SLC6A3 (solute carrier family 6 member 3): biochemical pActivity 5.76
- HTR2C (5-hydroxytryptamine receptor 2C): biochemical pActivity 6.75; cellular pActivity 6.91
- GPR183 (G protein-coupled receptor 183): cellular pActivity 5.37
- HTR6 (5-hydroxytryptamine receptor 6): agonist; biochemical pActivity 8.7; cellular pActivity 8.66
- HTR7 (5-hydroxytryptamine receptor 7): biochemical pActivity 5.84; cellular pActivity 6.17
- GLP1R (glucagon like peptide 1 receptor): cellular pActivity 5.52
- CX3CR1 (C-X3-C motif chemokine receptor 1): cellular pActivity 5.53
- HTR3A (5-hydroxytryptamine receptor 3A): biochemical pActivity 6.18
- ADRB2 (adrenoceptor beta 2): cellular pActivity 5.53
- ADGRF1 (adhesion G protein-coupled receptor F1): cellular pActivity 5.39
- FPR3 (formyl peptide receptor 3): cellular pActivity 5.46
- GPR35 (G protein-coupled receptor 35): cellular pActivity 5.28
- HRH1 (histamine receptor H1): biochemical pActivity 5.78
- HTR2A (5-hydroxytryptamine receptor 2A): biochemical pActivity 6.96
- SIGMAR1 (sigma receptor chaperone 1): biochemical pActivity 5.88
- ADRA2A (adrenoceptor alpha 2A): biochemical pActivity 6.82; cellular pActivity 5.0
- ADRA1A (adrenoceptor alpha 1A): biochemical pActivity 5.96
- ADRA1B (adrenoceptor alpha 1B): biochemical pActivity 5.31
- HTR1D (5-hydroxytryptamine receptor 1D): biochemical pActivity 6.67
- TMEM97 (transmembrane protein 97): biochemical pActivity 6.17
- HTR1B (5-hydroxytryptamine receptor 1B): biochemical pActivity 6.25
- CYP2A6 (cytochrome P450 family 2 subfamily A member 6): biochemical pActivity 4.39
- HTR2B (5-hydroxytryptamine receptor 2B): cellular pActivity 6.34
